Cell type: Epithelial cells, Gut
Species: Homo sapiens
Database: singleCellBase
Subtypes: Epithelial progenitors; Antrum gastric epithelium; Epithelial cells 1; Epithelial cells 2
Papers: Single-Cell Sequencing of Developing Human Gut Reveals Transcriptional Links to Childhood Crohn Disease | Single-Cell Genomic Characterization Reveals the Cellular Reprogramming of the Gastric Tumor Microenvironment | Tumor-promoting macrophages prevail in malignant ascites of advanced gastric cancer
Tissue: Gut

Markers, PMID 33290721 (4):
LGR5, BEX5, MKI67, TACSTD2

Markers, PMID 32060101 (2):
GAST, PDX1

Markers, PMID 32060101 (6):
- CBLIF (cobalamin binding intrinsic factor)
- CHGA (chromogranin A)
- EPCAM (epithelial cell adhesion molecule)
- MUC5AC (mucin 5AC, oligomeric mucus/gel-forming)
- PGC (progastricsin)
- TFF1 (trefoil factor 1)

Markers, PMID 33277616 (7):
- CLDN1 (claudin 1)
- TJP1 (tight junction protein 1)
- EPCAM (epithelial cell adhesion molecule)
- KRT18 (keratin 18)
- OCLN (occludin)
- KRT8 (keratin 8)
- DSP (desmoplakin)

Markers, PMID 33290721 (5):
ASCL2, EPCAM, EPHB2, LGR5, RGMB

Markers, PMID 33290721 (5):
BEX5 CDH2 EPCAM PLA2G2A SHH
